Organism: Mus musculus
Source: miEAA, miRBase Seed family mature

microRNAs (1):
- mmu-miR-6993-3p

microRNA set: UUGCGUU
